Relations of Homo sapiens SFXN4 in curated interaction databases, through Pathway Commons

SFXN4 interacts with A2M (BioGRID) [PMID 33961781]; ABCE1 (BioGRID) [PMID 25659154]; ACE2 (BioGRID) [PMID 34709727]; AIFM1 (BioGRID) [PMID 33961781]; AMBRA1 (BioGRID) [PMID 30166453]; APLNR (BioGRID) [PMID 33961781]; APOA1 (BioGRID) [PMID 33961781]; APOO (BioGRID) [PMID 32877691]; ATXN3 (BioGRID) [PMID 29111377]; B2M (IntAct) [PMID 28169297]; BABAM1 (IntAct/BioGRID) [PMID 19615732]; BPIFA1 (BioGRID) [PMID 33961781]; BPIFB1 (BioGRID) [PMID 33961781]; BRD7 (BioGRID) [PMID 30940648]; BSG (BioGRID) [PMID 34709727]; C15orf48 (BioGRID) [PMID 27499296]; C3 (BioGRID) [PMID 33961781]; C6orf58 (BioGRID) [PMID 33961781]; CCNF (BioGRID) [PMID 36114006]; CFTR (IntAct) [PMID 36012204]; CLN3 (IntAct/BioGRID) [PMID 20562859]; CLPP (BioGRID) [PMID 31056398, 32628020]; COA3 (IntAct) [PMID 23260140]; COQ9 (BioGRID) [PMID 27499296]; COX15 (IntAct) [PMID 23260140].
SFXN4 interacts with CP (BioGRID) [PMID 33961781]; CTDP1 (IntAct/BioGRID) [PMID 31240132]; CUL3 (IntAct/BioGRID) [PMID 34591642, 35563538]; DDRGK1 (BioGRID) [PMID 32807901]; DMBT1 (BioGRID) [PMID 33961781]; DPP4 (BioGRID) [PMID 34709727]; DTX2 (BioGRID) [PMID 32937373]; DUSP7 (BioGRID) [PMID 28675297]; EGLN3 (BioGRID) [PMID 26972000]; FHIP2B (IntAct) [PMID 34882091]; FLT4 (IntAct/BioGRID) [PMID 35384245]; FURIN (BioGRID) [PMID 34709727]; GPR182 (BioGRID) [PMID 33961781]; GRWD1 (BioGRID) [PMID 29991511]; HP (BioGRID) [PMID 33961781]; HPX (BioGRID) [PMID 33961781]; HSCB (IntAct/BioGRID) [PMID 28380382]; IFT27 (IntAct) [PMID 27173435]; IGHM (BioGRID) [PMID 33961781]; IGLL5 (BioGRID) [PMID 33961781]; ITFG1 (BioGRID) [PMID 25437307]; ITIH1 (BioGRID) [PMID 33961781]; JCHAIN (BioGRID) [PMID 33961781]; LACRT (BioGRID) [PMID 33961781]; LCN1 (BioGRID) [PMID 33961781].
SFXN4 interacts with LCN2 (BioGRID) [PMID 33961781]; LMBR1L (BioGRID) [PMID 31073040]; LRRK2 (IntAct) [PMID 31046837]; LTF (BioGRID) [PMID 33961781]; MAIP1 (BioGRID) [PMID 27499296]; MAPK4 (IntAct/BioGRID) [PMID 32707033]; MFSD4A (BioGRID) [PMID 33961781]; MOB3B (BioGRID) [PMID 37536630]; MOB4 (BioGRID) [PMID 37536630]; MOV10 (BioGRID) [PMID 22658674]; MRPL14 (IntAct) [PMID 23260140]; MTMR12 (BioGRID) [PMID 27432908]; MTMR14 (BioGRID) [PMID 27432908]; NAAA (BioGRID) [PMID 33961781]; NDUFA4 (BioGRID) [PMID 27499296]; NMRAL1 (BioGRID) [PMID 31796584]; NTRK1 (IntAct/BioGRID) [PMID 35384245]; NXF1 (BioGRID) [PMID 22658674]; ORM1 (BioGRID) [PMID 33961781]; PIGR (BioGRID) [PMID 33961781]; PLEKHA4 (BioGRID) [PMID 31091453]; POMK (IntAct/BioGRID) [PMID 32707033]; PPIA (BioGRID) [PMID 33961781]; PPIB (BioGRID) [PMID 33961781]; PPP2R5A (BioGRID) [PMID 33961781].
SFXN4 interacts with PPP2R5B (BioGRID) [PMID 33961781]; PSMD10 (BioGRID) [PMID 33961781]; PTPN22 (BioGRID) [PMID 27432908]; RAMP3 (BioGRID) [PMID 33961781]; RIPK4 (IntAct/BioGRID) [PMID 26972000]; SCGB2A1 (BioGRID) [PMID 33961781]; SERPINA1 (BioGRID) [PMID 33961781]; SERPINA3 (BioGRID) [PMID 33961781]; SFXN1 (IntAct/BioGRID) [PMID 23260140, 34079125]; SLC16A11 (IntAct) [PMID 28666119]; SLC25A11 (IntAct) [PMID 23260140]; SLC25A12 (BioGRID) [PMID 32877691]; SLC25A19 (IntAct) [PMID 23260140]; SLC25A24 (IntAct) [PMID 23260140]; SLC25A3 (IntAct) [PMID 23260140]; SLC38A1 (IntAct) [PMID 25561175]; SPRTN (BioGRID) [PMID 33567341]; STK32C (IntAct/BioGRID) [PMID 32707033]; TBC1D32 (BioGRID) [PMID 32060556]; TCN1 (BioGRID) [PMID 33961781]; TF (BioGRID) [PMID 33961781]; TIMM50 (IntAct) [PMID 23260140]; TIPARP (BioGRID) [PMID 35439318]; TMEM131L (BioGRID) [PMID 33961781]; TMEM65 (IntAct) [PMID 23260140].
SFXN4 interacts with TMPRSS11B (BioGRID) [PMID 34709727]; TMPRSS4 (BioGRID) [PMID 34709727]; TNFSF8 (BioGRID) [PMID 33961781]; TSC22D1 (IntAct) [PMID 17353931]; TTR (BioGRID) [PMID 33961781]; TUBA1A (IntAct/BioGRID) [PMID 29568061]; TYRO3 (IntAct/BioGRID) [PMID 35384245]; UFL1 (BioGRID) [PMID 32807901]; WWOX (BioGRID) [PMID 30619736]; ZG16B (BioGRID) [PMID 33961781]; ZNF746 (BioGRID) [PMID 25315684]; ZRANB1 (BioGRID) [PMID 35944360].